Disease: penile benign neoplasm
Species: Rattus norvegicus
Database: Rat Genome Database disease ontology annotations
Identifier: DOID:11624
Parent terms: is a male reproductive organ benign neoplasm; is a Penile Neoplasms
Evidence codes: ISO sequence orthology

Genes annotated directly (3):
- Ccnd1 (cyclin D1): ISO PMID:17695500
- Ptges (prostaglandin E synthase): ISO PMID:14871981
- Top2a (DNA topoisomerase II alpha): severity, ISO PMID:18489530
